Organism: Arabidopsis thaliana
Source: Gene Ontology annotations
Aspect: biological process
Further genes annotated only to more specific terms: 1114
Evidence codes: IBA biological aspect of ancestor; IEA electronic annotation; IGI genetic interaction; IMP mutant phenotype

Genes annotated directly (26):
- 3BETAHSD/D1 (3beta-hydroxysteroid-dehydrogenase/decarboxylase isoform 1): involved in, IMP PMID:22673766
- 3BETAHSD/D2 (3beta-hydroxysteroid-dehydrogenase/decarboxylase isoform 2): involved in, IMP PMID:22673766
- AT1G09330 (golgi apparatus membrane protein-like protein ECHIDNA protein): involved in, IMP PMID:23832588
- AT1G63490 (transcription factor jumonji (jmjC) domain-containing protein): acts upstream of or within, IMP PMID:31038749
- AT2G18840 (Integral membrane Yip1 family protein): involved in, IMP PMID:23832588
- AT2G28390 (SAND family protein): involved in, IMP PMID:24824487
- AT3G51390 (DHHC-type zinc finger family protein): involved in, IMP PMID:23482856
- AT4G30260 (Integral membrane Yip1 family protein): involved in, IMP PMID:23832588
- ATCSLC08 (Glycosyl transferase family 2 protein): involved in, IMP PMID:32737163; IEA
- BUD2 (Adenosylmethionine decarboxylase family protein): involved in, IMP PMID:16699540; IEA
- CRY1 (cryptochrome 1): involved in, IMP PMID:25721730
- CSLC04 (Cellulose-synthase-like C4): involved in, IMP PMID:32737163; IEA
- CSLC12 (Cellulose-synthase-like C12): involved in, IMP PMID:32737163; IEA
- CSLC5 (Cellulose-synthase-like C5): involved in, IMP PMID:32737163; IEA
- CSLC6 (Cellulose-synthase-like C6): involved in, IMP PMID:32737163; IEA
- FUS3 (AP2/B3-like transcriptional factor family protein): involved in, IMP PMID:22026387
- HWS (Galactose oxidase/kelch repeat superfamily protein): acts upstream of or within, IMP PMID:17496113
- JMJ14 (JUMONJI 14): acts upstream of or within, IMP PMID:31038749
- KIN10 (SNF1 kinase homolog 10): involved in, IMP PMID:22026387
- LCD1 (reticulata-like protein, putative (DUF3411)): involved in, IBA
- PKDM7D (Transcription factor jumonji (jmj) family protein / zinc finger (C5HC2 type) family protein): acts upstream of or within, IMP PMID:31038749
- PRS (Homeodomain-like superfamily protein): acts upstream of or within, IGI with WOX1 PMID:19717616 | involved in, IEA; IBA
- QKY (C2 calcium/lipid-binding plant phosphoribosyltransferase family protein): acts upstream of or within, IMP PMID:19180193
- RER1 (reticulata-related 1): involved in, IBA
- SAMDC (S-adenosylmethionine decarboxylase): involved in, IMP PMID:16699540; IEA
- WOX1 (WUSCHEL related homeobox 1): acts upstream of or within, IGI with PRS PMID:19717616 | involved in, IEA; IBA

Genes annotated directly: involved in, IEA (25):
- GRF5
- LOX5 (PLAT/LH2 domain-containing lipoxygenase family protein)
- GRF1
- GRF8
- BOP1 (Ankyrin repeat family protein / BTB/POZ domain-containing protein)
- CR4 (crinkly4)
- GRF9
- GRF4 (growth-regulating factor 4)
- AT2G33680 (Tetratricopeptide repeat (TPR)-like superfamily protein)
- GRF3
- BOP2 (Ankyrin repeat family protein / BTB/POZ domain-containing protein)
- DOT4 (Pentatricopeptide repeat (PPR) superfamily protein)
- AT3G25570 (Adenosylmethionine decarboxylase family protein)
- GRF2
- LOX1 (lipoxygenase 1)
- AT2G35030 (Pentatricopeptide repeat (PPR) superfamily protein)
- AT3G50420 (Pentatricopeptide repeat (PPR) superfamily protein)
- AT1G43980 (Tetratricopeptide repeat (TPR)-like superfamily protein)
- AT3G26540 (Tetratricopeptide repeat (TPR)-like superfamily protein)
- AT5G27110 (Tetratricopeptide repeat (TPR)-like superfamily protein)
- AT3G25970 (Pentatricopeptide repeat (PPR) superfamily protein)
- AT5G15950 (Adenosylmethionine decarboxylase family protein)
- AT2G36980 (Tetratricopeptide repeat (TPR)-like superfamily protein)
- GRF6
- GRF7

Genes annotated directly: involved in, IEA; IBA (5):
- PFS2 (Homeodomain-like superfamily protein)
- WOX2 (WUSCHEL related homeobox 2)
- WOX5 (WUSCHEL related homeobox 5)
- WOX7 (WUSCHEL related homeobox 7)
- WUS (Homeodomain-like superfamily protein)

GO term: plant organ development
Development of a plant organ, a multi-tissue plant structure that forms a functional unit.
Identifier: GO:0099402
Synonyms: development of a plant organ
Parent terms: is a plant gross anatomical part developmental process; part of system development
Child terms with annotated genes: leaf formation (2); root development (622); floral organ development (260); plant ovule development (62); phyllome development (525); plant organ senescence (137); post-embryonic plant organ development (191); maintenance of plant organ identity (9); plant organ morphogenesis (478)
